Organism: Homo sapiens
Source: Enrichr library CellMarker 2024
Set type: marker genes of a cell type
Resource: http://bio-bigdata.hrbmu.edu.cn/CellMarker/

Genes (13):
- CD33 (CD33 molecule)
- CD34 (CD34 molecule)
- CD36 (CD36 molecule (CD36 blood group))
- CLEC12A (C-type lectin domain family 12 member A)
- DPP4 (dipeptidyl peptidase 4)
- GAS1 (growth arrest specific 1)
- HAVCR2 (hepatitis A virus cellular receptor 2)
- IL1RAP (interleukin 1 receptor accessory protein)
- IL2RA (interleukin 2 receptor subunit alpha)
- IL3RA (interleukin 3 receptor subunit alpha)
- KIT (KIT proto-oncogene, receptor tyrosine kinase)
- SOX2 (SRY-box transcription factor 2)
- SOX4 (SRY-box transcription factor 4)

Set: Stem Cell Bone Marrow Human
